arc post DL
Caenorhabditis elegans, WormBase anatomy annotations

Embryonic cell of pedigree ABalpaapaaa,  interface between pharynx and hypodermis, form anterior part of the buccal cavity.

Identifier: WBbt:0004570
Parent terms: is a posterior arcade cell; is a embryonic cell

Genes expressed here (1):
- pha-4 (Defective pharyngeal development protein 4): WBPaper00057339
